GO term: zinc chaperone activity
Species: Xenopus tropicalis
Database: Gene Ontology annotations
Description: Binding to and delivering zinc ions to a target protein.
Identifier: GO:0140827
Synonyms: zinc carrier activity
Parent terms: is a metallochaperone activity
Aspect: molecular function
Evidence codes: IBA biological aspect of ancestor; IEA electronic annotation

Genes annotated directly (1):
- zng1b (Zn regulated GTPase metalloprotein activator 1B): enables, IEA; IBA
